Organism: Homo sapiens
Source: GTRD 20.06 (part 2 of 8)
Method: at least one ChIP-seq meta-cluster of the factor in the promoter, -1000 to +100 bp from the transcription start site

Bound genes, continued:
ENSG00000224144, KLHDC2, SH2B3, MYH9-DT, ZBTB21, SSBP4, CYP4X1, ENSG00000235522, COQ7, AL139286.2, H2BC9, NLGN1, ENSG00000239280, CCDC122, FAM171A1, LAMC2, IARS2, DNAH14, AC067750.1, NTSR1, ENSG00000273049, AL390778.1, COXFA4L3, ENSG00000256073, PA2G4,
ENSG00000205794, LRRC37A3, SLC24A1, AL513412.1, PIGV, PALS2, COASY, IGLV9-49, STAU2, TMEM238, DIAPH3, LINC02029, POPDC3, CZIB, ZMAT1, B3GALT9, LRRC10B, BEX4, CRYZL1, AC053503.5, RAB4A-AS1, PFN1, ERAL1, MIR6068, NR2F2-AS1,
GEMIN8, RUNX1T1, AC009087.1, CORO2A, ZNHIT2, CCR5AS, ENSG00000231170, ENSG00000261691, LOC101929460, SLC37A1, RMP64, GOLGA7, GPX8, RBL1, RPL21P96, TCEA2, KCNK7, NDUFAF2, PSMC4, ENSG00000275674, ENSG00000268061, NR1D2, NEMP2-DT, MLST8, RNU1-8P,
GPT2, MBOAT1, RET, CHST6, LINC02210, ENSG00000218965, AC233702.5, PRKAA2, AC018926.2, AC090948.2, CCDC69, SLC17A1, PGRMC1, RPS3, CDAN1, LOC105374910, PRRG1, ENSG00000239445, KRTAP5-AS1, HNF1B, FAM76B, TNFSF9, BTRC, ZKSCAN4, WDR83,
ABHD5, TTC39A, TPH2, PKIG, MAPKBP1, LINC00665, GLYATL1, LY86-AS1, MZT1, CARM1, EPHB3, RNA5SP150, ZSCAN9, LOC100505985, RNU6-991P, SUPT6H, FNDC4, LTBP2, MIR3155A, TRIM15, NAA38, PRPF38A, ENSG00000203761, ACTG1P25, ZNF516,
ENSG00000277426, C3, ECH1, RPSAP52, ENSG00000215120, ZNF236-DT, KIF11, RNU4ATAC18P, MSL1, AC016831.1, TPGS1, PIAS3, ENSG00000266441, SPATS2, ANTKMT, DORIP1, ENSG00000271565, ZC2HC1A, UBE3D, ENSG00000273331, TMEM127, ENSG00000242147, ENSG00000258711, SMYD3, MT-TD,
RETREG1, ZMYM1, CDC26, SMCHD1, ZNF749, ARHGAP9, VWCE, LOC124900193, THSD4, GLB1L, ENSG00000237655, PTPRK, RNF135, PUS7, DCP1A, ARPC5L, LOC101929408, DAB1, AC073052.2, LINC01082, HLA-F, ZNF860, PHTF2, MEX3D, CREB3L1,
EIF3A, ITGB4, AC107308.1, ENSG00000237352, ASXL1, LOC101926964, STRN, AL136376.1, HIF1A, SPATA42, H3P41, ESYT3, KIF3C, CNTNAP1, ENSG00000258964, ENSG00000275630, RNU5E-10P, AC005597.1, NOP58, TIGD7, PTCD3, NEK5, MAP2K7, AC130343.2, RAB40C,
TCF4, COX19, DDX21, LINC00691, ENSG00000272617, ENSG00000279048, LOC100507053, CSTPP1, PTDSS2, EIF5B, ENSG00000280161, CLN3, ZNF439, PLEKHJ1, PPOX, PDZD11, AL021878.2, PATJ, ENSG00000279368, SENP5, SMG5, ENSG00000231739, ATF7, ABHD14B, PNISR,
CASTOR3P, RPL22P20, MYO15B, ZER1, MGP, ENSG00000265342, RAP1B, RPS2P6, SMIM29-AS1, PMF1-BGLAP, RRP1, AC017104.1, STAG3L3, MYPN, ENSG00000280325, H1-9P, TMEM263-DT, SRPK2, TMEM244, SDS, C5orf52, LOXL3, MRPS22, LSAMP, H1-1,
AC093484.4, NINJ2-AS1, ENPP1, POSTN, PCOTH, DHODH, NKILA, LOC105369167, KTN1-AS1, LOC101929566, C9orf78, TFPI2, SH2D6, MAP1LC3B, SCARNA7, AC016405.2, NFKBIL1, PLCD1, LINC02351, ABHD4, AC018742.1, FAM32A, NUDT2, RNU6-821P, WNT5A,
ENSG00000243024, TRIM46, SAFB, ATP6V1A, ROCK1P1, AC005906.2, YIPF1, NCBP2, GSDME, NSMCE1, LRPPRC, ZNF793-AS1, TBX2, SLC19A3, ENSG00000279320, GJB1, DNAJC11, BOLA3, USP53, VSTM2B, CHIAP1, ZNF768, ACP1, FBXO32, PEX5,
RNU6-552P, ENSG00000218803, ENSG00000224366, BX470209.2, VPS33B, USP2-AS1, UPF3B, CPNE3, CNOT7, ZFP36L2, CFAP65-AS1, NQO2-AS1, CASKIN1, PPP1R18, DHTKD1, ENSG00000270729, ZNF227, C10orf88, BAP1, TMEM141, LINC01708, ENSG00000278406, ZNF607, LINC03050, MIR3914-1,
ELP2, SNN, ABHD17A, FAR1, GRPEL2, SNORA18, ENSG00000230647, SPATA1, SLCO4C1, MCEE, CDC16, MTCP1, R3HDML, LINC01703, CCDC192, RNF6, TVP23C, ENSG00000217078, LOC124904411, H4C11, SNCAIP-AS3, THAP9, STAT4-AS1, MRPS18A, MIB1,
INO80B-WBP1, IQANK1, SPG21, RPL21P36, RGS4, CUL4B, ZNF285, VPS26C, GNAT1, ARHGEF10, GMNC, AL162464.1, MDH2, ATXN2, PAH, CFAP210, Z95114.4, RUNDC3A, SDAD1P1, URGCP, SPX, ADGRG2, KCNG1, KIF13B, FLVCR1-DT,
SLC30A7, APBB1, CHRNE, RELA, OCIAD2, ENSG00000269303, LINC01010, IGLV1-44, DSG1-AS1, AL445490.1, FBXO16, METTL16, PLEKHD1, LRRC32, TGOLN2, DHX38, SNX2, BPGM, PRTG, GOT2, PHF1, LRIG1, MIR3619, SNORA69, F10-AS1,
C1orf210, AC239799.1, ST6GAL2, RF02164, FECH, MED28-DT, PRICKLE1, ENSG00000228043, CCNJL, SNORA60, AC079313.2, ZNF596, FAM120A, AHSG, ENTPD3-AS1, COX16, SLC9A6, NDUFS7, AC074099.1, CLK3, ENSG00000249746, DTNA, AC096558.2, PROS1, LINC01353,
COPS5, PTRH1, PAFAH1B1, LARP4B, ALDH1A2, DYNLL2-DT, OR4B1, EDC4, LCN2, CCNO, MCRS1, ENSG00000253330, AL591167.1, DGKA, PRMT9, ENSG00000224032, GAA, RPL3P4, LNC-LBCS, MED7, FZD2, IL20, DSTYK, RBM12B, RNU6-490P,
RBM43, ENSG00000235083, ADA, POMT2, AC087623.3, AL360219.1, CCDC25, CCDC92, PEX11G, AP4B1-AS1, ENSG00000204528, PAX2, SP1, GRIN2D, AC022144.1, HSPA14, RPL31, CFAP97D2, ENSG00000233509, ZKSCAN1, APOBEC3D, ALDH3A1, ENSG00000262962, TMEM198B, ENSG00000249661,
LINC01978, CLIC4, RPL37A, GCLM, RWDD2B, RNF139, ENSG00000232630, ESD, TDRD7, RAD51C, BAZ1A-AS1, N4BP1, ETV4, LOC101927769, MASCRNA, DAPL1, ENSG00000262097, GTF2H4, ENSG00000258016, NSMCE2, RPS15AP16, KNG1, CIB3, USP25, PHF23,
CNGA4, RPL7AP4, AC127002.2, LOC124902076, MTSS2, TUFT1, ITFG1, AC069148.1, TIRAP, RNU6-927P, AP000235.1, CLEC4OP, MED29, SORL1-AS1, SMIM35, ASAH2, SECISBP2L, AC123023.1, PAK1IP1, ENSG00000272502, LNCMB1, ZNF142, IKZF5, LINC02280, AC104135.1,
HAS2, CABYR, AC090229.1, ZDHHC22, ENSG00000273734, UGT2B7, TRIM51G, ENSG00000248334, CEP170, SIRLNT, ENSG00000279157, PIEZO2, DDX41, AL139142.1, RNU6-406P, PTPN14, ENSG00000235822, ENSG00000226510, SYT17, PLAC9, LGALSL, ENSG00000188223, P2RX6, STRADB, GNPTG,
KCNIP2-AS1, GNAZ, AREL1, BACE1, RN7SL52P, AL032821.1, ENSG00000269107, NEK7, SPDYA, ENO1-AS1, GPAM, ENSG00000276087, WDR25, SNRPN, ENSG00000231510, SCARB1, MIR4665, MIR5195, LINC01229, ENSG00000248925, ENSG00000255439, ENSG00000253047, MAN1A2, KCNA2, FAM3C,
PNMT, DNAJB9, AL358933.1, CALR, ENSG00000203546, DLX2, CDC20B, ENSG00000186448, ACTR1A, BRMS1, LINC01502, ENSG00000246898, MERTK, WIPF3, LINC02324, ENSG00000259467, MTMR2, PHIP, CDK7, SYN2, PANK2, ENSG00000214825, YRDCP1, LINC02961, WLS,
GNB1L, SDR39U1, TRIM65, RN7SL81P, KRT7, ENSG00000279154, STARD13, TTC36-AS1, ENSG00000235088, DNAJC3, DDX6, OSBPL11, CCNH, FAM240A, ANO8, RPL36AP29, NTN1, MEGF11, DPH7, ENSG00000220937, NDUFS2, ENSG00000270775, CLC, ARHGEF19, DMAP1,
VPS39, NEURL1B, CRCP, CD300LG, MLF1, ZMYM5, TCN2, TSPAN4, LRRFIP1, ENSG00000198948, LOC100289091, ANAPC11, AC125257.2, ENSG00000167774, AL162258.2, PPIAP68, MTHFD2, AC026765.2, SNORD58A, DNAJB5-DT, GAB2, HMGN2, B4GALNT2, BAG2, ZMPSTE24,
PPP2R1B, OGG1, TGIF1, SNIP1, DNAJC2, AC104129.1, PDHB, C1orf56, TNPO3, EIF3J, DNPEP-AS1, GALNT2, AL020996.1, SCG2, AP006621.4, SERPINB9, ENSG00000250362, LTC4S, RCBTB1, LOC285097, ALLC, WDR37, LOC100419644, TTC23L-AS1, DCUN1D3,
ADPRH, IL17RD, CLCN6, RTN4R, SEC61A2, CPB1, AC131212.1, NELFE, LINC02556, ALOX12B, ENSG00000256159, TSHR, CCDC77, AP1AR, ENSG00000279423, URM1, ENSG00000116957, PPIAP76, RN7SL515P, ADAM29, TRD-AS1, ABT1, MAZ, ENSG00000278922, NFE2L1-DT,
ITFG2-AS1, MTX1, HS6ST1, SGK1, KLF16, ENSG00000258179, PDE4D-AS1, AC040170.1, DNAAF9, AL031123.2, FBLIM1, LINC02608, TMEM121, ATXN2L, RN7SL494P, XKR8, ENSG00000218730, VIRMA, TRPC1, PHLDB1, SPPL3, PTPN9, AC134043.2, FAM151B, B3GALNT2,
NCF2, CDHR2, SLC25A33, AC091045.1, RTKN2, SOWAHB, FAM50B, ECPAS, MEF2C, RPP38-DT, AC064836.3, POLR2F-AS1, IFI30, RBAK, RPS12P5, ARMC5, ENSG00000275646, TSPAN19, WASHC3, ENSG00000261645, MIR5581, AP003064.1, LRRC36, RUFY2, KLHL32,
PNLIPRP1, BCOR, RAB6B, FUT5, PRKAB2, LRP8, ENSG00000244239, MT-CO3, SNORA71E, FGG, PAX9, ENSG00000279431, SLCO2A1, AP001437.1, TMEM42, ANKRD20A5P, ENSG00000239911, TTC34, ENSG00000248121, VILL, GCA, CC2D1B, AC068790.2, SNORD16, AL133457.1,
RN7SL510P, PRNCR1, MCCC2, ZNF605, ADAMTSL1, TTLL11-IT1, MARCHF7, NSD3, ENSG00000226972, KRTAP2-3, PFDN1, SLC16A10, NHERF1, ENSG00000227383, FUNDC2, ENSG00000257433, AC093752.2, MAPKAPK5-AS1, ARL2BPP10, MIR4999, SNED1, AP001880.2, MIR3684, ENSG00000254678, CCT6P1,
DACH1, CASZ1, GALT, CLCN7, GSAP, ZNF273, AASDHPPT, AC026202.2, AC051619.7, BRI3BP, DDC, BORA, PUDP, CELSR3, ENSG00000232098, ADAMTSL3, ENSG00000239828, ULK3, TAX1BP3, LRMDA, FRG1CP, SKA2, FBXO21, NFKBIB, RPS27AP8,
GNPTAB, PHAF1, CASP8AP2, SCN1A, KCTD12, AC007250.1, CCDC87, FRMD3-AS1, NDUFS8, LINC00869, ATP9B, GUCD1, ENSG00000255267, ENSG00000228040, LMO4, WAC, FAM228B, LPCAT1, RNVU1-1, CCDC163, SPIRE1, ZCCHC18, SLC66A1LP, RPS5P5, LOC103344931,
AC025766.1, OCEL1, GART, GABARAPL1, RFC3, SYK, AC004870.2, ZNF790-AS1, BCDIN3D-AS1, ENSG00000273171, GPR35, VPS33A, ANP32B, RAVER2, SMIM47, SEC23B, AL512380.2, AC027796.1, MYNN, MMP2, TSR1, WDR44, ST20, SIRPB3P, LINC01363,
CCZ1B, ZNF317, ZNF629, ENSG00000259577, NOS2, IGDCC3, TAF1C, PITPNA, ENSG00000226856, RANBP3, OXCT1, ENSG00000266527, PDE7B, CETP, AC010973.1, EMG1-1, CAVIN3, ETFRF1, SRP14-DT, AL357127.1, SPRED1, RPUSD2, ZNF696, ERVW-1, AC005614.1,
RPL11, ENSG00000178734, KRABD5, CYP4F26P, MYCBP2-AS1, MIR4466, ENSG00000271200, SKIC8, NPSR1-AS1, PLEKHA8, ENSG00000269388, SLC9A3-OT1, ENSG00000267150, TMC1, DHX35, LOC124900344, AC015813.4, EEF1E1, LRRK1, LOXHD1, MIF, EDEM2, BHLHA15, FZD4-DT, ISOC1,
ATP2B1-AS1, ACSL4, LHX5, LINC02704, AC097358.2, AL139035.1, MGLL, DYDC1, SPINT2, TTLL12, TCTN2, AL449423.1, NRAV, FAM117A, TFAM, KDM4D, ENSG00000228835, ENSG00000228350, PRELID1, AKT3, TEX22, PJA2, HJV, OSR2, RPL14,
NAV1, HRG, ENSG00000213620, FGF21, C2CD3, PDXDC1, HRCT1, DNMBP, ENSG00000230710, TOMM70, SLIRP-OT1, MYL5, INAFM2, RNASEK, EMP3, LOC101927822, TPM1, HDHD3, RAB26, TMCC1, FOXM1, MAGEF1, AL122035.2, LOC100506474, RPS2P3,
SWT1, CENPK, ARNT2, SOX15, CPLANE2, AC087164.1, ENSG00000250900, SMYD2, MON2, ZNF671, AC092687.2, LL0XNC01-250H12.3, ELAVL2, AC004775.1, MAP4, TMEM37, LOC100130587, SNAP23, GOLPH3, USP3, CD1C, SRD5A3-AS1, EVI5L, RBMX2, ENSG00000260350,
ENSG00000273623, NFATC3, FXR2, SLC25A53, ENSG00000245910, POLR3GL, AC005005.3, CD46, RNF7, EIF5, TLR10, ENSG00000249740, DUS4L, AC024028.1, DERL2, UBXN2A, RNU6-150P, LINC02889, ENSG00000212127, ARHGAP28, ALG8, MPV17L2, LRRCC1, ENSG00000233557, ORC5,
RITA1, PSKH1, ENSG00000261487, FERMT2, Metazoa_SRP, SLK, GADD45B, PLEKHM3, BEND7, RNA5SP481, ENSG00000267022, POU6F1, ENSG00000256189, THSD7A, TTBK1, ALKAL2, DYRK4, MBOAT7, CNIH3, GLO1, PANK4, AL049794.2, BCL2L13, GXYLT2, KPNA4,
KIAA1614-AS1, STAMBP, ENSG00000232298, PPP2R3C, ALDH5A1, ETFA, CDC42EP4, PRMT6, EXOSC4, LRRC57, AL138831.2, BNIP3P10, LRRC47, IER2, GABRA5, DIS3, MYC, HEY2-AS1, BAG5, MRPS2, ERC1, KNOP1, TMEM109, INPP5K, RN7SL30P,
AC244250.1, ARHGAP36, COQ8A, ENSG00000259228, DMP1-AS1, ENSG00000267594, AL138731.1, PDCD2, AC139149.1, INPP5E, SIX2, ENSG00000230526, HMCES, PNLIPRP2, RNA5SP146, ANPEP, DSEL, C11orf24, MINDY1, RNF213, TBC1D14, CSGALNACT2-DT, CHPF2, LINC00467, SNAI1,
RCVRN, ZNF771, YIPF4, PPP3CA-DT, EGOT, BCAR3, HIKESHI, LGALS3BP, PRKCH-AS2, ANKRD37, NDE1, ZNF416, PRKN, CCDC183-AS1, ENSG00000268230, CNGA1, LOC100996696, LINC03064, ESYT2, ZKSCAN8, ELF4, RN7SL57P, ENSG00000244153, ENSG00000279588, ZNF649-AS1,
LEKR1, RNU6-841P, AC009127.1, RN7SL309P, ENSG00000283040, ANKRD6, ENSG00000279863, CCNYL2, NPLOC4, OS9, DIP2C, ENSG00000267530, AL356652.1, ENSG00000223402, ENSG00000227973, CYP2R1, PER2, PTOV1-AS1, INO80, ENSG00000259775, CRACR2A, CDK11B, DPY19L3, MAB21L3, PLD2,
C1GALT1C1, TRPM1, CSH2, OSER1, CCNG2, LYPD6B, RN7SL557P, CLEC2D, HAPLN2, TEX55, ENSG00000262140, ZSCAN21, TAF12, MBD4, AC011462.2, PSD, AC120498.9, SLC36A4, ARLN, SCAMP1-AS1, IDH3G, HLCS, H4C3, MOGAT3, VASN,
ENSG00000235189, ENSG00000214223, HMCN2, CEP112, TM9SF1, ENSG00000235674, AC005736.2, TEX38, LOC124902338, GOLT1A, NFATC2IP, IBA57-DT, LINC01359, THBS1, ENSG00000269590, ENSG00000229766, ATE1, AC120024.1, AMN, ENSG00000226803, RGS5, HMGB1, PM20D2, CCDC71, HES2,
LTF, LMO2, CALB2, JUND, RN7SL14P, SLC37A4, CRKL, NUDCD3, RNU6ATAC11P, ACE2-DT, RPL21P122, FER1L4, ZNF384, TMEM94, ENSG00000274344, ENSG00000244286, LINC00471, AL137802.2, LINC01350, NUDT16-DT, RNA5SP123, MED13L, EIF1AD, MVD, RASA1,
EML2, RHNO1, CIAO2A, FEZ2, DEXI, ZNF561-AS1, FLYWCH1, ENSG00000271612, RPS5, ID3, UBTD2, TM4SF19-AS1, ZWINT, AC099343.2, NFRKB, ENSG00000250999, HERC3, AC103739.1, ANKRD24, AL513320.1, ENSG00000229217, CENPV, TMEM184C, RPL41, PDX1,
GOLM2, APOC3, AC023442.3, HPSE, ZNF22-AS1, TP53BP1, PACSIN1, PTAR1, LINC00376, CYBA, NIPA2, HSD17B1-AS1, FBXL20, IFT54, ENSG00000281620, PPM1A, AL162274.1, WNT2, BTN2A3P, TUSC3, ENSG00000181135, LSS, ENSG00000218175, GJA3, DCDC2,
LINC02454, UBXN8, SLC30A10, H4C2, ENSG00000248687, DOCK4, CUX1, CDK4, RGS7, RPA3, ENSG00000232725, MIR1224, RNU4ATAC2P, C8orf33, MIR2117HG, SPATA32, DSP, AC012368.1, PCP4, LOC124900399, BMF, ELOVL5, ENSG00000268107, SLC71A1, AC080129.1,
RPS20P29, ENSG00000226239, GFUS, AC009093.6, DGKZ, ENSG00000248999, CAGE1, PDE5A, COX6B1, EIF3H, COPB2, PLAAT3, ACAT2, LINC02487, ACOT1, FGFR2, ENSG00000276528, AC068987.2, TRBV20-1, ODAPH, ENSG00000267986, RSAD1, ENSG00000263620, NUDT17, PLEKHM1P1,
ABCC5-AS1, TRIM74, PCYT1B, CAMSAP3, OGFR-AS1, ENSG00000226864, ENSG00000279086, ENSG00000198106, INF2, SOWAHD, WARS1, ACTA2, ENSG00000239539, ENSG00000259699, ENSG00000203321, TJP2, ENSG00000253428, KRT8, GJB6, ENSG00000249738, TXNRD1, RASSF1, MEF2C-AS1, TMEM170B, AC145285.3,
MYH11, PDZK1, PRKAR2B, CDC50A, RHEB, BANF1, ENSG00000247735, LINC01526, ZNF485, TRAPPC2L, SLC35B2, ZNF253, OSTM1, CFDP1, ENSG00000262304, ENSG00000243620, TMEM248, CCDC3, STAM-DT, GPATCH4, AC004156.1, RNU6-293P, AC083801.2, EXOSC6, AC062015.1,
AQP5-AS1, GPAT4, MMP20, NDUFAF7, CLK4, LOC101928008, SCAMP5, EYA2, ENSG00000227028, CHMP6, PARP2, COG3, RPL5P16, ATG4B, ENSG00000250061, AL353052.2, ATP11C, ANKS3, ENSG00000254854, SGCA, RBP4, TRAV40, CORO2B, PRKAR2A, APOC4,
AC037459.3, PADI1, TMEM11, NOC3L, CSDE1, PLEKHF2, ABHD18, WDR59, TEAD2, ENSG00000224001, TRAV2, ING2-DT, LINC01444, SLC1A6, CYYR1, FLNC-AS1, AC127024.3, ENSG00000243193, LINC01928, ZCCHC4, ENSG00000253421, MIR3124, ENSG00000231468, SLC35F6, SNORD96A,
MAGI1, GJD2-DT, INCENP, DDX18, SLC35B4, RABEP1, FBXL4, BEND3, C2orf15, C2CD4C, NDUFB9, PXMP4, SEPTIN10, NAXE, CYTH2, ENSG00000279859, STMP1, MIR4643, NHLRC1, ENSG00000214881, NDUFS1, LIN28B, CIMIP2B, SLC10A4, ADORA2A,
ENSG00000214826, CYCS, NPEPPSP1, ENSG00000273634, FABP5P3, AKAP8, OBP2A, CTPS2, NEK1, ENSG00000271430, YJU2B, AC051649.1, GGCTP1, KRAS, MIR5087, ENSG00000119812, NOTCH2, GLMP, TIPIN, FNDC3B, ENY2, CPS1, COQ4, AC099524.1, ARHGEF9,
CLN8-AS1, BARX1-DT, PRMT1, ZFC3H1, ATP5PB, SH2D5, VTI1B, ZMAT3, CTSBP1, ECHDC2, MEST, LOC105369306, ENSG00000230046, DDX27, AFAP1, AC068205.2, MID1, MIR638, RNU6-883P, ILF3, PCF11, TP53I11, LUCAT1, LOC391674, ENSG00000278041,
KRTAP12-3, LINC00853, ZNF81, TANC2, MEAK7, BORCS7, KHDC1-AS1, AL359397.1, ZFTA, KCNS1, DDX49, ENSG00000251535, HIPK2, MRPL4, GATD1-DT, ENSG00000234279, ADCYAP1, SNORD18B, DHRS4-AS1, ENSG00000277809, DTX4, ZNF775-AS1, PDCD2L, SLC38A4-AS1, APOH,
NAT8, CREB3L4, RNF17, MIR4682, MYL6B, GH1, MAPK8, LOH12CR2, AK6, GCAWKR, AL133260.2, LINC01607, ADRB1, ENSG00000279265, RALGAPA2, FBXO44, CHD2, ZNF536, MRFAP1, AC109597.2, CHKB-DT, ENSG00000234645, TMC8, HLTF-AS1, SLC25A42,
CRYZ, RANBP2, ZNF35, GNB2, RCC1, SNORD12C, MIR6768, SLC45A4, PLPP3, RPL32P20, IGFLR1, ENSG00000280449, FILIP1L, MANEAL, ENSG00000272894, PCM1, ENSG00000279354, KLC4, BTN2A2, PIGA, TCF20, IL12A, ENSG00000230124, SIK2, PLSCR3,
RNF25, RNU6-1250P, LRRC69, GMPR, PPP1R7, ENSG00000069712, AL589990.1, SBDSP1, DCAF13P1, H2AZ2, ACSL3, ECI2-DT, RBFA, DUS2, HBM, ANKRD36B, TMEM145, KCNQ1OT1, LOC105369728, UCK2, RNA5SP21, ZFAT, RAB28, UNC79, CYP2W1,
TPRN, NPIPB11, DHX29, ENSG00000279174, MATCAP1, ARL11, AL162713.1, AL049796.1, CDC14B, AL591895.1, ENSG00000145075, TOX, HLA-C, BSPRY, PCDHB6, RNU6-270P, LINC02950, PANK3, RNF26, SLC2A3, PRKCG, IDH3B, PRPF40A, ENSG00000228481, LIG4,
ENSG00000240216, UTP11, LOC101927608, ENSG00000230634, LOC100422188, ENSG00000280139, EIF1AXP2, ROBO4, RPSAP65, RPL18, SDHAP4, ENSG00000229388, IQUB, AC098614.1, ZKSCAN7, ENSG00000259522, COX7B, RPLP0, NETO2, ENSG00000270419, ARAP2-AS1, LINC02098, AC104123.1, AC011474.2, CNST,
TSTD2, NLGN2, ENSG00000225727, RFX3, KLF15, HDAC8, ENSG00000258071, ESPNL, KLHDC4, SUMO2P13, DRAXIN, BRAT1, BSN, ENSG00000271251, ENSG00000224897, CHMP3, MGC16275, PRND, SERINC2, SPMIP3, SLC16A4, MUC12-AS1, DNAJB12, FBXW8, MIR6078,
ZNF34, DNMT3A, NIPAL2, WNT11, TLCD2, SLC1A3, RPL34P1, AC008870.1, MYZAP, AC010913.1, ACACB, SEPTIN3, EGILA, KYAT1, AL135905.1, AC004882.2, ACTN3, RUSC1, ENSG00000243023, ENSG00000227775, PLEKHM1, STIM1, CARD19, MIR3185, ATP2A1,
CCDC170, TMEM79, MIR7-3, TNNI1, TMEM218, MON2-AS1, FMN1, CCDC85A, MTMR12, ZNF256, RBCK1, PCDH18, SLC2A4, ICMT-DT, AC145285.2, VLDLR-AS1, ERN1, PSMC3P1, DEPDC1B, ACSL6, AL049780.2, AL118556.1, UBE4B, STMN3, BCL3,
MACIR, TRMT61B, AP001007.2, COX18, HELLS, SPINK2, GBX2, ECE1, OGDH, KANSL1-AS1, BEST3, AC027373.1, MSANTD2-AS1, PRODH2, WNT7A, RPL36AL, AC022535.1, AC084211.1, SMCR8, ENSG00000269038, BAZ2B, NUS1, ARGLU1, ENSG00000232788, PCDHB11,
CDC37, ZFP64, CHRND, MT-TS1, AL157400.5, HSD3B7, AC009166.1, ENSG00000229989, S100A2, DGUOK-AS1, ENSG00000196741, CADM2, IL17RA, RN7SKP130, AC104472.1, RPL26L1, DOCK8, TSKS, BCKDK, LPAR1, SLC17A9, ENSG00000249669, ENSG00000227513, CCBE1, SMARCA4,
Z98752.4, HMGB3P22, DNAJC27, ZNF438, ENSG00000248238, ZNF669, RTL6, HERPUD2-AS1, ALKBH2, CDKL3, ELAVL1, TIMM17A, AC079447.1, ALDH4A1, MIMS2, COQ9, ENSG00000178636, MIPOL1, PAQR3, ENSG00000279491, ENSG00000225422, ENSG00000225969, ENSG00000225336, PEA15, DRC11L,
HIVEP1, FAAP24, ANGEL2, PON3, PHOX2A, AL161772.1, KCTD1, NAALADL2, ASTN1, MCUB, CLBA1, HCRTR1, PIGH, INCA1, BBOF1, CSTF1, SAMD4A, DKKL1, MCOLN3, MT-CO2, CEMIP, MYD88, ENSG00000225549, COL18A1, CEP85,
RND1, SNRPA1, LOC100533787, TSC22D3, ENSG00000274259, ENSG00000271680, ENSG00000224672, VHL, ZNRF1, ZNF862, RNA5SP242, DHX58, SSPN, LINC01149, ENSG00000256210, APOO, ENSG00000169093, PCGF1, SPAG7, PAM16, IMPA2, ENTREP1, AC016526.4, AGAP3, CLDN23,
NOL4L-AS1, RN7SL623P, TM2D2, SGO1, ENSG00000226822, LOC124901508, VPS18, ZNF680, LOC388282, KRT32, ENSG00000235308, ENSG00000259275, PIM3, ID4, GSN-AS1, SLC19A1, NDUFV3, NAIF1, P2RY6, CIDECP1, RNASEH2B, LINC02458, SKA3, PYGL, ENSG00000255533,
AC025580.3, SYNGR3, KRTCAP2, GTF2I, MYO5B, RNF14, CHKB, CABCOCO1, ENSG00000251685, ZDHHC7, VPS13A, ANAPC2, STRN4, NAA10, ZBTB20, DNAJC9-AS1, SPDL1, MBOAT2, NELFB, CYP2U1, CCAR2, BABAM2, CLDN19, ENSG00000279590, ZNF219,
ZNF765, KRT17, CCDC144A, ENSG00000228015, BICD2, RELCH, PPP1R15B, SLC25A51, GSTA1, UCMA, ZNF20, SLC12A5-AS1, GTF2IP12, ARL2, DNAJA2-DT, ENSG00000238266, ENSG00000259786, PROSER1, ISY1-RAB43, DCST2, ENSG00000215838, CLDN14, CHRNA1, MVP, MIR4726,
RNFT2, ENSG00000253582, NTRAS, LINC01611, MTIF2, TMEM14A, NME1-NME2, ENSG00000283224, MIR1299, GABARAPL2, AL359317.1, BUB1B, SGTB, NTRK3, FRK, ZNF326, UBE2G1, STX1B, SH2B1, ENSG00000240790, MAN1A1, ENPP5, ENSG00000280304, AL391645.1, GPR6,
ENSG00000227413, MIR4440, DCTN6-DT, ATP6V1C1, IFT56, E4F1, PWWP2A, RNA5SP374, COPS7A, PLXDC1, ENSG00000261332, EIF3I, ASNS, HEXIM2, SLC1A4, RALGPS2, POLR1C, TRIB1, RNU1-133P, BAG6, ENSG00000251015, TRCR1, NQO1-AS1, GAS1RR, AKR1C2,
RNU6-105P, ENSG00000257359, TTC3, ENSG00000261574, RFC4, NECTIN1, BRK1, CPS1-IT1, NHLRC3, HDAC5, ZNF295-AS1, SLC4A2, GKAP1, AC022778.1, TMC4, LYSET, ENSG00000256077, AC097532.2, TMEM260, RAMAC, FAM131C, BMPR1A, MTA1-DT, CD63, ENSG00000278791,
AC087392.5, RPL34-DT, LINC03082, ISCA1, PSMB3, CBY1, ELL2, TGM5, LYPLA2, AHI1-DT, AP001330.4, SULT1A2, PRICKLE2-AS3, GARIN5B, GET4, NPM1P23, NPM2, TTLL6, ENSG00000233225, AL583722.4, PLA2G4D, SLC37A3, AC114956.3, AL121672.3, AP1S3,
RPS6KA4, RPL38, LRRC37A6P, MIR4300HG, SCAMP2, AP000842.1, AL022157.1, REPS2, BPI, RNU2-17P, ATF3, STEAP2-AS1, ENSG00000219881, ENSG00000229559, ENSG00000238279, HHAT, ENSG00000280050, CPEB2, DDB1, FBXL5, ATP1A1-AS1, AL050320.1, FMO1, MICAL3, FANCD2OS,
CCDC12, ENSG00000235151, AC008735.2, ACSS1, CABP1, H2AC13, ZNF160, KMT2A, RNU7-82P, TMEM39B, TNFRSF10B, ENSG00000272693, OVOS2P, BCL2L14, PROSER2, RPL23AP69, AHSA2P, LINC01410, PDPR2P, VWA7, AL008718.2, LAD1, RPLP1, SUGP1, AC092807.3,
EZH2, PRIMA1, ENSG00000248840, CHPF, NPIPB8, AC012150.1, SLC66A1, SEMA3F, RPL36A, CCT7, TESK1, PROSER2-AS1, HPS6, P3H2, RSPH4A, PEBP1, TRGV1, AC012313.9, CCDC162P, PARP14, IRX5, SYNM, INPP5J, FAM237A, TRPC2,
CLUL1, DLG3, ENSG00000254860, FOXP1, ENSG00000231909, RNU6-210P, CSNK1D, ENSG00000283269, HAUS3, LARP1B, GPR137B, RASGRF1, CLINT1, MTHFD1L, ALDH1L1-AS2, TLCD1, FANCE, FOXK2, TM9SF2, BUB3, ENSG00000261215, BANK1, AC036222.2, NNT, KCNK12,
KRTAP4-8, PER3, FBXO31, AC010632.1, ENSG00000215399, ENSG00000241143, ENSG00000215296, B3GNT8, POLR2D, RAB24, ARL17A, SYCP2L, CDC42BPB, ZNF579, TAAR3P, ACTR2, PCNX3, ENSG00000215154, MT-TM, TMEM208, PCCB, RNF40, SMARCE1, ENSG00000224312, IMPDH1,
CLASRP, VIRMA-DT, PTGR2, SLC25A28, LEPROTL1, LLPH, MIR1273C, ABCC6P1, STAT6, ENSG00000283220, SCAND3-AS1, AKT1S1, SPOUT1, ENSG00000258072, ENSG00000265799, ENSG00000265888, CNNM2, PIK3R1, RNVU1-22, PTGDS, RPS15P2, DTL, CENPBD1P, PAXBP1-AS1, NF1,
MCAM, ENSG00000255921, CENPA, BIRC5, FHAD1, ARHGAP24, STX18, AP3M1, AP003555.1, TAF9, RPLP0P7, DNAH12, NKIRAS1, DDIT3, ENSG00000266575, AKAP3, ENSG00000281938, APBA1, RBBP8NL, SCPEP1, AC126773.6, H2AC15, VPS13B-DT, PLK1, AC055811.3,
BLTP3B, ENSG00000256827, RNU7-140P, ENSG00000218617, ENSG00000272297, RFKP2, AF131216.4, ABCB7, AC005394.1, LOC105379109, DPY19L4, AC010997.3, SYT9-AS1, RAB11B, RIOK3, ATP5F1B, AL035252.3, FAM133B, ENSG00000259827, CFAP144, MIR449C, TLX1NB, ENSG00000278388, JPH3, LOC101929488,
TBL3, AC007064.2, AC104640.1, KLB, LRRC8A, KIAA1217, CREB3, RNF146, ENSG00000261553, ENSG00000259564, AARSD1, ENSG00000283623, SNORA13, AC003092.1, ACP6, CBR3-AS1, INHBA, KDF1, ACVR2B, LEO1, ZBTB44, BSCL2, HSF1, SPAG16, PRUNE1,
C11orf98P3, RNA5SP237, AL161938.1, MRPS16, KAT2A, RIGI, TNFSF15, ENSG00000228275, MIR548AL, AC092295.1, RRS1, WDR81, RNU6-8, YAP1-DT, HOXC5, LPXN, ATP2C1, SBK2, F3, MIS18BP1, THADA, FMR1-AS1, SUGT1P4-STRA6LP-CCDC180, COL4A3, MIR4733HG,
COA6-AS1, ENSG00000218902, ZNF827, MGME1, SETD9, DNAAF10, LINC01134, AC073046.1, TMEM91, ENSG00000283663, ENSG00000224854, SPNS1, PPM1K-DT, MIR146B, TBL1XR1, GAPDHS, RPS28P2, BPTF, CACYBP, ENSG00000276494, IMP3P2, GPR155, LOC124904242, ENSG00000225205, CSNK2A2,
SNHG11, CS, MTFR1L, CLOCK, HAGHL, ENSG00000277466, LRRC56, IL17D, AL390195.1, PPP1R14B, KBTBD6, ENSG00000269519, ENSG00000260908, MIR616, AC026790.1, ENSG00000227573, LINC01395, TBC1D8B, SIM1, CATSPER2P1, ZSWIM5, CCDC86P2, PWP1, MFNG, NUP54,
RPL35AP17, PSME2P3, STEAP1B-AS1, PPP2R5D, CFAP276, PDIA2, MIR129-2, TRAPPC8, MROH1, SLC35F1, SELENOI, ENSG00000271855, ACTN4, NCAM2, H4C13, ENSG00000224358, SPANXB1, ZNF19, CDK6, FIS1, ASB1, ANKRD9, DHPS, DPP6, F2,
HMGA1, RNA5SP155, IST1, FGD5-AS1, TTC28, ZFP2, STAT1, EIF4BP4, DZIP3, C10orf143, RGMB-AS1, Z83843.1, ACSL1, GDPD3, UQCRQ, ALG1, SLC1A1, CEMP1, ENSG00000227607, SERPINB1, JPT2, CAMKMT, AL357033.1, AHR, RELL2,
ENSG00000248996, ENSG00000223012, EVI5, ADGRB2, TAF1, ERI3, NOPCHAP1, ENSG00000241295, MSANTD3, ENSG00000269549, AC010163.1, MTCYBP21, ASB9, ENSG00000225850, LRRC49, USP11, CALD1, MIR3936, RPL21P92, LINC02613, AL442128.2, LOC105375115, PKLR, RNASEH1-DT, OR8K1,
TSPYL5, PATZ1, FBXL14, SLC29A3, MRGBP, RTN1, AC112907.1, ZNF418, AL359878.1, NTN4, ZIC2, CA11, API5, SHMT1, LOC124904631, IFIT3, LMBR1L, TYRO3, FBLN2, POGLUT3, LARGE1-AS1, H2BC17, NHSL3, MRPL3, ENSG00000242242,
MCMBP, NR2F1-AS1, TFF3, MRPL55, LINC02361, PI4KAP2, RN7SKP75, STK4-DT, ENSG00000272916, H2BC18, EMX2, LOC101928940, TMEM82, SELENOK, EDRF1, RAB42, ENSG00000267120, ZBED5-AS1, CCDC112, COLGALT1, USPL1, STXBP4, RN7SKP57, CCL28, MLEC,
SLC1A5, ENSG00000271335, ENSG00000215110, PSG8-AS1, RNU6-599P, TAOK2, GPR108, MAX, LOC107986837, AMH, MRPS15, ZFP90, TAF6L, OR2Q1P, PLPP7, EXOSC10, ODC1, DUSP15, LIN7C, YWHAQP9, LINC02018, RN7SL621P, HPR, PARN, GSTO1,
LSP1P4, ENSG00000261147, POM121L9P, UBE2Q2P6, MICB, ENSG00000214759, SNORD65B, Z93930.2, ENSG00000215811, DHX32, PIWIL4, FBXO3, ZFR2, ENSG00000279908, APH1B, ENSG00000279756, ERCC6, RALY, FRS2, HOXB6, MIR3142HG, IBA57, DCDC1, RANBP3-DT, ZBED11,
ATP23, SERGEF, CHRNA3, RERG, STC2, PSD4, KHDC4, TTC17, ATP6V0C, RAPH1, VARS1, GNMT, PROSER3, DDX60, AMIGO2, HADHA, RN7SL561P, PHLDB3, AL365273.1, AL158211.3, ENSG00000235182, ACYP1, COMMD7, ACTN1-DT, USP43,
SUGP2, LOC101927468, FAM174A-DT, SMS, SLC25A26, ENSG00000225960, SS18L1, RERG-AS1, DDX1, UBTF, ABCC1, LOC124900542, LINC02733, CLIP4, RPL7P3, NUP107, C1orf35, AL022313.2, YTHDF2, FKBP5, CLNS1A, DNAL1, SNRNP70, IL36RN, ITCH,
ARPC2, RBM33-DT, ENSG00000248873, GDPD2, UBQLN1-AS1, CIROZ, MCPH1, MT3, AC109449.1, TBX21, ENSG00000259347, METTL13, NLRC4, TMEM216, ENSG00000219368, ADGRF5, SNHG25, EFCAB12, ENSG00000262566, XRN1, OXSM, PTX3, LOC101060067, JOSD1, ARHGAP40,
AC114803.1, BRCC3, RNF41, WDR90, PEX11A, ZBTB11, LNCATV, SNW1, RNU2-19P, PICALM, AP003419.3, SPRED2, SNHG19, ANXA8, VPS37D, GHRL, EIF4EBP2, MIB2, UFC1, RASL10A, CCDC93, CCDC74BP1, TMPRSS11CP, LINC02243, GULP1,
AC084346.1, PLEKHO2, CNTFR, FASTKD5, ADGRE3, ENSG00000237451, RPL23AP21, HSD11B1, GLRX3, ENSG00000279663, TTLL1, MTBP, CFB, TMX2-CTNND1, CDH8, SGPP1, DHX16, KLF14, ALAS1, CABP1-DT, ENSG00000257355, AL365356.3, H4C16, RPL21P18, C1D,
NIPSNAP3B, MAN2B1, MAPK8IP3, CCDC82, LYSMD3, RTN4, DIS3L2, MT-TC, DDAH1, ENSG00000258870, DEFB119, BTNL9, TSC2, PML, FOXA2, C7, AQP11, RPAP2, ENSG00000231931, EIF6, HLA-V, C8orf82, PHGDH, COL14A1, VIM,
MUC3A, NUP43, CYB5R5, MIDN, ZNF517, LINC02175, MAGI1-IT1, C2orf42, ASB16, HASPIN, BAHCC1, ALDH1B1, LINC01739, GLCCI1, ZNF280C, NAA15, Z99774.1, SLC27A3, H3C13, TG, CHCHD6, REC8, ENSG00000236060, ZW10, BX284656.2,
DDX24, AL592146.1, AL121612.1, NAGA, GOLGA8A, DLGAP5, LOC124900306, DOT1L, TGFBR3, ENSG00000276185, ZHX1-C8orf76, AC233280.1, ENSG00000242390, STYX, TCF7, DRICH1, P4HB, ENSG00000254794, VWDE, DDX42, AL121989.1, RSPH14, ENSG00000272921, MAPT-IT1, AC113146.1,
PDK4, GTF3C1, TMEM179B, CCDC28B, ENSG00000237126, BPIFB1, MPIG6B, PMS2CL, CBLL1, CLN8, AGAP1, SLC4A11, LINC01686, ZCWPW2, WARS2-AS1, HCG11, RNF185, AC254633.1, LINC00907, ENSG00000271849, HSPA4, BEST1, LMBRD2, AC134312.6, SLC16A8,
DHX34, TOM1, LINC-PINT, LINC01285, ENSG00000279781, LOC124904721, ZNF398, ENSG00000228144, SNORD52, CGNL1, ENSG00000281348, ERCC3, AC011815.1, OLFM2, ZWILCH, ORMDL2, ATG13, GPR37L1, ENSG00000276991, KANSL3, ENSG00000279227, AGPAT3, RAB33B-AS1, AC123768.2, IFITM2

Factor: GATAD2A (GATA zinc finger domain containing 2A)
